# SP6 (Sp6 transcription factor)

Organism: Homo sapiens
Source: ChEA3 tissue library, urinary
Content: genes co-expressed with the factor in samples of this tissue

Co-expressed genes (300):
DSG4, MT4, TCHH, KRTAP3-3, KRT31, LY6G6C, FGF4, KRTAP9-2, KRT33B, KRTAP9-4, KRTAP9-8, KRT39, NOTUM, PRR9, KRTAP9-9, RLBP1, GPRC5D, KRT36, KRTAP4-6, VSIG8, TCHHL1, KRT82, DAZ2, KRTAP3-2, NEU2,
DLX3, KRTAP9-7, CST1, KRTAP3-1, KRTAP9-3, KRTAP1-3, FGF20, AXIN2, CST2, PSORS1C2, DAZ1, KRT71, RP11-190A12.7, GPX5, KRTAP2-4, KRT23, KRT35, DAZ4, KRTAP4-2, ABC9-43961700F1.1, KRTAP2-1, APCDD1, RNF43, KRTAP4-7, NPY4R,
AC037482.2, KRTAP4-4, DAMA-236L13.19, CIMIP1, KRT32, KRT86, KRTAP4-12, KRTAP1-5, CST5, KRTAP4-3, BMP4, AL591704.7, KRT27, BAMBI, LRRC15, NPY4R2, KRTAP4-9, OR10H2, GPR83, NMUR2, RP4-620E11.5, POTEB2, AMELX, GGH, KRT38,
KLK6, TBXT, PGC, TBC1D3P7, KRTAP2-2, KRT80, HSD11B1, LY6G6D, FRMPD1, KRTAP1-1, TTPA, KRT43P, KRT34, KRT9, KRT33A, TGM6, AMBN, COMP, CCNO, LGALS3, AC004911.2, TRBV6-8, ASCL5, PRRX2, CCDC68,
DEFB113, SLC44A1, RP11-268G12.2, KRT8, ASCL2, MSX2, BCL2L15, GLCE, DSC1, KRT83, CHMP4C, LRATD1, LBP, PHGR1, LOX, SPTLC1P4, KRT28, HS2ST1, OR1Q1, PLA2G4D, CCK, VWA5A, RP11-96J15.2, MUCL1, AC234582.2,
MYH14, CRYBA2, OXR1, RP11-300I6.5, KRTAP4-1, KRT37, ENDOU, BNIP3P41, IGHV3-79, INSC, TMC6, TNFRSF21, TRPA1, DKK4, KRT19, SOX21, BSX, TUFT1, SLC39A11, KRT16P3, VGLL1, KRT85, KRT18, POLR3GP2, WNT16,
HTR3E, PLA2G4A, OR1J4, GPSM2, KRT76, KCND2, CNN2P1, SMIM22, AC003958.1, KRT41P, SFRP5, KRTAP16-1, UPK1B, STS, CARD16, S100P, RP4-659I19.1, IFNA2, ELF3, IFNGR1, NKD1, RP1-140J1.4, KRT84, CSTP2, UNC13D,
FOXQ1, RAB6A, RBBP8NL, MAGEA9B, ASCC2, GABRA3, PI4K2B, RAB25, SPINT1, SOX14, CLIC3, TFAP2C, SYT7, PRSS22, COL6A3, CYGB, TMBIM1, NHSL3, TMEM45B, CAPN1, KRTAP4-5, KRTAP4-8, SLC29A3, APOL1, GJD3,
SRMS, TRIM16, ARHGAP23, THEM6, RP11-298A10.2, JUP, CTD-3199J23.6, NPSR1, TACSTD2, PRR15, RAB15, BICDL2, PTGER2, MPZL2, SLC6A14, ESRP2, APOL2, AC004231.7, STK24, EPN3, SACK1H, MMEL1, PTK6, UOX, CDH1,
CAB39L, EDEM1, XKRX, SLC9A1, AC093162.5, ARSH, TNFAIP2, TEKT5, DTX4, PIK3C2B, GOLGA7B, SAP18P3, MISP, C15orf62, HSD17B1P1, OVOL2, IDH1, MBOAT7, SLC1A5, STT3B, EHF, SLFN5, ESRP1, RARRES1, LYPD6B,
FUT3, B3GNT3, MICAL2, CABP7, PPL, PGCKA1, WNT7B, TMEM190, TMEM87B, PADI1, PWWP2B, CST7, SH3TC2, SP5, RSL24D1P4, SYNGR2, MTCO1P43, FOXA1, PLPPR5, PRYP6, RGS6, BATF, SRC, UNC5B, MYCL,
SLC39A2, PPP1R3D, KLF5, ZDHHC5, LSR, RP11-81M19.3, ARHGAP27, HGF, MANSC4, ALPG, UNC93B1, C1orf116, FGD3, RNF223, SPINT2, RP11-529A4.7, GOLGA2P10, ST3GAL4, STK38L, SH3GLB1, AC008155.2, PTGES, IGKV2OR2-10, GIPC1, MAPK13
